Organism: Bos taurus
Source: Gene Ontology annotations
Aspect: biological process
Evidence codes: IBA biological aspect of ancestor; IEA electronic annotation

Genes annotated directly (3):
- GSK3B (glycogen synthase kinase 3 beta): involved in, IEA
- INPP5K (inositol polyphosphate-5-phosphatase K): involved in, IEA
- MTERF4 (mitochondrial transcription termination factor 4): involved in, IBA; IEA

GO term: negative regulation of glycogen biosynthetic process
Any process that stops, prevents, or reduces the frequency, rate or extent of the chemical reactions and pathways resulting in the formation of glycogen.
Identifier: GO:0045719
Synonyms: down regulation of glycogen biosynthetic process; down-regulation of glycogen biosynthetic process; downregulation of glycogen biosynthetic process; negative regulation of glycogen anabolism; negative regulation of glycogen biosynthesis; negative regulation of glycogen formation
Parent terms: is a regulation of glycogen biosynthetic process; is a negative regulation of macromolecule biosynthetic process; is a negative regulation of glycogen metabolic process
Regulates: negatively regulates glycogen biosynthetic process
